# CUX1 GM12878 HG19

Organism: Homo sapiens
Source: ChEA3, ENCODE ChIP-seq library
Content: genes bound by the factor in one ENCODE ChIP-seq experiment

Putative targets (1849):
PDSS1, CGGBP1, OAS2, KDM8, CPSF4, AKR1B15, MIR2110, ZNF569, COX20, CDC27, NEDD9, CDK1, ZNF562, DNAJB2, PTPRC, TP53INP2, ZNF594, PRDM10, HMGB2, SRCAP, MORN2, SMC3, COPS2, PLAA, GMFG,
CHIC2, SLC2A1, DPH1, MARCHF8, PDCD5, ZNF513, BTD, ZNF688, ZC3H6, ATRN, HERPUD2, BCL2A1, HES1, RBM25, EPB41L5, IFT70A, SLC39A9, DNAJC28, MCM3, LETMD1, ALDH1B1, SPN, SGO1, HDDC3, ZNF337,
TSPYL1, ETS2, WDR45B, SLC25A22, GAPVD1, IQUB, RBM3, NAT10, PRKCSH, COPS4, SRFBP1, PSME2, HDAC8, FBXW5, ATL2, NRROS, ZNF141, CCDC142, DCTN5, SLC35F5, ST7-AS1, GDAP2, POLR3C, RPL4, TBP,
FXR1, ANO8, SNORD17, TRAPPC2, SPRYD7, HCG25, BBS7, PARP1, PES1, SPAG8, EIF2B3, MYC, NAT9, CEP162, RNF44, MIR100HG, RTTN, FBXL19-AS1, TRAM1, SRRM2, TLR7, VAMP8, STYK1, ACYP2, TMEM59,
SLC38A12, PMAIP1, PXT1, BLNK, TMCO6, INTS12, LIG4, JPX, TRIB1, RAD52, DHX38, HELQ, KBTBD4, CDK5RAP1, NUP54, CD37, HNRNPA2B1, TPI1P2, RASAL2, KRABD5, SLC2A5, MOB4, PTMA, CPPED1, GXYLT1,
PET117, NCAPG2, NOL8, ZC3HC1, ZPR1, MTMR9, COQ3, ZNF296, RBM43, UNC79, DNASE2, CNPY4, ADORA2A, HERC1, DEF6, MAPK1IP1L, BPNT1, HNRNPLL, TNFRSF14, VAMP4, CCNT2, GABPA, RPL36, UBL3, ZBED8L,
HECTD3, TUBA1C, SPA17, SART3, SLF2, HMGCL, CD68, PALB2, KNTC1, BCL6, RNU4ATAC, FLOT2, GADD45B, CLDND1, ARFGAP1, OPTN, H2AZ1, MCRIP1, VCP, LZIC, UBIAD1, MLLT10P1, TBC1D31, RNF111, CDKN2AIP,
ARHGAP1, RBSN, MPZL3, PYCR2, MBD2, TRAF3IP2-AS1, DIS3, CALCOCO1, URB2, NDUFA10, WDR6, SLC5A6, RDH11, CNIH1, ZNF878, UQCRB, MAFG, C5AR1, TMBIM6, RBM22, TMEM208, BBS12, SEPTIN2, VPS33B, WDPCP,
ESCO1, TMF1, BCS1L, PIGX, SGTA, RPS5, CCNB1IP1, MON1A, RNF138, LIN7C, DDX49, RNF8, BCL10, MON2, CENPP, TASP1, FARS2, ARPC4, EPHB1, P2RY12, SNX18, TEX9, PEX5, EIF1B-AS1, IGF1,
MBTPS2, OSGEPL1, RASAL3, MAP4K5, FBXO4, PARP10, MRPL13, SEMA6A, TMEM68, FBXL9P, STAT2, ULK4, ICAM1, ADHFE1, TAGLN2, MYO3B, MRI1, FCER2, CNOT10, MRPL21, RPGR, ARPC5, HSPBAP1, ZNF585B, ACOT4,
UBE2K, MRPS31, KCNN4, PXK, ATF6B, ACBD5, TMEM135, MIR4530, GATM, DNAJC24, LRRC23, TMED10, RPL39L, DPH7, HEXIM2, ATP6V0A2, ZNF234, PSAP, CDC42SE1, JADE1, MRPL27, SLC35B4, MNDA, ALG10, H2AC11,
TPST1, SLC9D1, IL3RA, SCD, SMG7-AS1, MIR3662, ABCG1, TP53INP1, DCUN1D2, CUL5, PEX16, ADAM17, DMTF1, ATF7, DLL1, ARMC7, GLIPR1L2, TSLIG1, LACTB, RNF10, HPS1, MZB1, WFS1, KHDC4, TPRKB,
LTN1, H1-10-AS1, PMFBP1, MRPL48, LINS1, SASS6, BUB3, RAD18, NKG7, UMPS, FNBP4, NOAZFP, NDUFS3, CFAP184, RNF187, ID2, MARS1, THUMPD3, SPATA24, PLAC8, ITSN2, KIAA1191, NR1H2, OAS3, OSBP,
CCDC6, SCNM1, ERBIN, ARL6IP6, TACC3, OFD1, MED16, RNF113A, USP35, DPY30, TUBGCP6, MTMR6, RAB39B, ZNF689, POLR3G, ZNF552, RBM41, SREK1IP1, DNAJC25-GNG10, ABCB7, MANBA, HLA-DQA1, SFXN5, WDR3, NFKBIA,
GSTCD, CEP70, TSR2, CASP6, ZNF564, RNASE6, FBXO16, TMPO, TOR1AIP2, POLR2B, ARRDC2, TFAP4, PDCD4, PRORSD1P, ZCCHC17, DGUOK, SNX32, ZNF432, TMEM35B, CHMP3, SLC33A1, PEX11A, SNRPD2, VRK3, AGO3,
ZNF649, CHMP2B, STAG3L4, GIN1, PSMB7, MRPL46, ZNF317, CHML, UIMC1, MRPL58, SYNRG, CRYZ, LINC00174, CHMP1A, ALKBH5, TLE4, UBA6-DT, NDUFA3, ZNF410, PREP, MIPEP, CMTR2, RPS6KC1, TIMM17A, LRWD1,
THYN1, TMEM134, LRSAM1, NADK2, TMEM154, ATP6V1D, SNHG8, TACR1, ZNF445, NPSR1-AS1, ECHDC1, MRFAP1L1, SLC25A17, DNAI1, ZNF799, TRAFD1, MTF1, VAMP1, PIMREG, TSHZ1, MRPL39, MINDY1, ENDOD1, PNPLA6, CD55,
ZNF668, FOXK1, MYL12A, MLLT11, XPO4, HADHA, TOR1B, RABAC1, SPIB, APAF1, CASP8, SMARCA2, TRA2B, HIRA, NDUFA1, GBF1, MOB3B, GBA1LP, B3GAT3, CD69, ZFP36L2, PREPL, SEC31A, TAX1BP1, OGDH,
IDE, ZNF778, MYH9, ZNF493, GOT2, MRPS18C, ZNF671, ELOVL6, UBXN8, MBTPS1, HPS3, ZNF394, TRIM5, E2F3, BMS1P4, TSPAN4, PAPOLG, CXXC1, GPBP1, PDCD10, NRAS, DNAH7, PDCD2L, SLTM, RWDD1,
CTDSP2, VBP1, E4F1, ZNF211, NKIRAS1, BIVM, PPP1R12A, PBLD, TXLNA, LAMP1, CUTA, COMMD7, CRK, E2F8, TADA1, CD48, RIPK2, UBAC2-AS1, ZNF724, TAF12, LDHA, TMEM161B, PRDM4, ACTB, LINC02389,
RBM14, UROD, SNHG6, TMEM277P, UBL5, PKN2, TMED7, NLRP1, CTNNBL1, EID2, ZNF226, RPS27, LRPAP1, HMGCS1, TXNDC12, GTF3C3, RFESD, POLR2D, TOP2A, RAD54L, AP4B1, DCAF12, LRRC41, CD72, RNASEH2B,
WDR13, ARPC4-TTLL3, ROCK1P1, ADPRS, YRDC, SNRNP200, SLC1A4, TCEAL1, DDX20, ZNF572, SQLE, MOB3A, HNRNPUL1, FKBP1A-SDCBP2, CAMP, CD70, IFT56, RND1, MORF4L2, SLC38A6, DNAJC5, ZC3HAV1, CHM, ZNF408, BMS1,
ZNF223, GCLC, KIN, TRPM2, TMEM25, IMMP1L, NKIRAS2, UBXN4, INTS9, PIGY, C1RL-AS1, NOP53, IFT38, DSE, PIBF1, CMTR1, DYNC2I2, PDCL3, TOPBP1, ATP5MF-PTCD1, TMTC3, OSCP1, MAGOH, SAMD9L, BLOC1S3,
RPL26, ABCA17P, PIERCE2, DPAGT1, SURF6, SERPINB9P1, DLEU1, WDR18, SLAMF6, PRPSAP2, CXCR3, ATP6AP1, ENOPH1, ZNF367, FDX1, ELMOD3, YTHDC1, ELP4, PSMB6, RWDD4, BUB1B, KIF11, MTFR2, HAUS6, SLC35B2,
ASTL, BCL2L12, OGG1, STAMBP, CIMAP1B, ZNF271P, ASPSCR1, TPH2, LINC01530, CHD9, HNRNPUL2, ZBTB32, DYNC2I1, TMEM67, FEN1, EIF3E, CUL4A, MRPS15, PROCA1, ANP32E, STK4, MIR4513, MTBP, DPM1, TMC8,
MAB21L3, SEC23IP, LINC-PINT, ABHD13, SUB1, HERC5, ACAA2, TONSL, MAP1LC3B, MEGF8, FBXO46, EIF4E2, NGDN, RAD21-AS1, SLBP, RFXANK, PTDSS1, FBXO42, TMEM101, FIG4, PMPCB, ZBTB40, TM9SF4, ABCB6, CLNS1A,
CD52, CITED2, SNORD52, CAPNS1, SRGAP3, SLU7, IFT122, R3HCC1, ISY1, TIMM21, FKBP3, ATP6V1E1, CCNL1, PDCD6, CXCR4, TMEM9B, ST3GAL5, PTPN1, RAD9B, APOBEC3C, CDC42, NOD2, ZBTB26, SIRT4, DTWD2,
SETD4, RPS8, RHOT2, BAZ1A, GPR107, RSPH1, TTLL1, POLQ, TSLIG3B, ZNF30, PLA2G4C, TM9SF2, PRKAR2A, PEX14, PSMA3-AS1, SON, AZIN1, TCF12, HNRNPA1L2, DDX60, REPS1, ALG10B, RPL22L1, GART, TMED7-TICAM2,
FSCN1, CNOT2, SUPT7L, DRAP1, TNPO2, NIPAL3, TMEM106A, SLC39A6, SNAPC5, ZNF780A, PRPSAP1, GEMIN8, IKZF3, TRMT10C, FAM131A, ATF7IP, N4BP2L2, MIR4526, DNAL1, S100PBP, DANCR, PTPN6, ZFP14, CD74, MBLAC2,
POLDIP2, SCARNA17, YJU2, LBR, POLH, NUDT9, IL23R, COX4I2, MIR4524A, PAIP2, ZNF815P, DUSP10, ZNF573, ZHX2, DHX34, PMS1, NAALAD2, IRF1, CRY2, SLC7A11, SETD1A, SSBP2, CAPN1, PLAAT4, TMEM167B,
IPO4, KPNB1, PNRC2, SNRNP40, SBNO2, CCDC159, POF1B, IL2RB, SNRNP70, TPI1, RSF1, SLC9B1, RBM34, INTS2, GIT2, PTGR2, SP100, LRRC61, NINJ2, RPS10-NUDT3, HDAC2, ZNF426, TAOK3, IFT27, TNPO3,
PAN2, AK2, AKAP10, PPIH, STX18, FUCA2, MIF, VPS39, TPK1, SF3B1, C1RL, TEX10, FUS, TRMT13, MTFR1L, ZNF155, TTC23L, LRRC47, CYB5A, HADHB, YIPF2, ZNF611, RALA, KLHL27, PPID,
GINS3, STX16, KPNA6, MIR611, CIT, SAMD15, NOL7, SPECC1, NOP56, ZNF75A, TCEA1, HIBADH, PLA2G15, SCAMP3, DNAJC19, CD244, PEX19, SLC49A4, PCYT1A, OXSM, ITPKC, EXOSC6, AAK1, CES3, SDHB,
DRC10, PTGIR, SNRPB2, POLR2G, CAST, SCAF8, LIG3, CEP290, ABHD2, CNTNAP1, SRSF7, BIRC6, MSH2, RANGRF, SUPT4H1, FGD2, ZNHIT3, ANK2, RPS19, NSL1, VMA12, PCID2, LRRC8C-DT, CYTH4, GOLPH3L,
UBE2G1, MIRLET7D, POLR2M, TMEM87A, CLCN3, JPT2, TRMU, ZNF248, RFX5, LSP1, TNFSF4, DNAJB12, UBFD1, UBR4, THAP2, SNU13, FDX2, FRG1, ATP5MC1, PBXIP1, ATP2A3, HPS5, MOSPD3, PRKAB1, PPOX,
TK1, ALS2, RPS10, MTX2, CD101, ATP9B, CSNK1A1, SMIM26, DLGAP1-AS1, CDCA8, EDN1, ARL8B, CCR1, CEP164, LEMD2, RMDN1, MAT2A, BAZ2B, TCN2, IFT22, ABCC10, RPL31, CIAO3, SOX12, ISG20,
KBTBD7, ZC3H15, KPNA3, ARL15, YIF1A, PIK3C3, LINC00309, BTBD1, HADH, WDR5B, HTT-AS, SH3BGR, U2AF2, H2BC11, CCPG1, MCM10, SERPINB8, TCP11L2, GTF2A2, CES2, TTC4, APTX, PLSCR3, SASH3, NFATC4,
ZNF76, GORASP2, EIF3G, MOB1A, SLC25A19, ZNF286A, FARSA, TAF4B, DDX21, EIF1AD, SURF2, MRPS14, CTNNB1, METTL21A, CCDC106, ECD, KDM1A, HSPA4L, AGA, KSR1, ANKRD44, RPS16, DPY19L4, EVI2B, ZNF491,
KIF21A, MRPS2, SKA1, TMEM140, CFAP263, VPS13C, CNBP, DDHD2, BDNF-AS, BBS1, XRCC2, TSC2, ANKRD39, MPHOSPH8, SS18, SND1, ARB2A, MX1, TJAP1, BET1L, DCLRE1B, TMT1A, ZBP1, MINDY3, NUDT1,
PSPH, CWC27, TBC1D12, NGLY1, NAA20, ZFHX2, LMAN2, DCDC1, FAM76B, LRBA, NUS1, FAM149B1, PCGF1, PLEKHB2, OGFOD2, WBP4, SRSF1, UBA52, NDUFAF1, GOLGA1, IRF7, UGP2, SNORD4B, SEC23B, MSGN1,
YY1, DLGAP5, INTS3, WDFY1, TUBB4B, GPAM, CEP41, EIF3D, TXNDC9, TUT1, NUCB1, GLRX3, BANK1, RSBN1, HEATR5B, RTN3, ERCC5, VPS18, IER5, MAPKBP1, CCT6A, DDX47, METTL8, RNF115, SPATA2L,
MRPS25, GNPTG, RNF25, SLC60A2, PFN1, PARL, MIR4799, RPL12, TNFRSF10D, TXNIP, COPS7A, NCEH1, GPR183, CLN5, AGPAT5, TMEM129, COX16, XRCC1, EMC9, SEM1, FAM120B, HAUS8, MCOLN1, KDM5C, OR2L13,
LCP2, RFC1, TLR1, ACY1, G6PD, AASDH, GMFB, CCT8, PROSER1, NDUFA5, CYBB, TEX264, PIH1D1, SLC12A2-DT, CHST11, NFATC2IP, PMS2, GSTP1, BANF1, GM2A, ZNF182, TMX3, PLEK, TRIP4, MED8,
NAPB, ACTA2, YTHDC2, NFU1, KCTD5, AKAP8, ACAP1, HEATR1, TEX2, ESYT1, TOX4, RPL18A, NVL, CENPM, HSPA5, LIPH, RPLP0, TM2D1, HTATSF1, FAF1, OSR2, URB1, FGGY, DDX24, TNFSF9,
TNFRSF17, PHOSPHO2, SFPQ, RAB30, SUPT5H, SLC38A10, TTC5, AMD1, CACYBP, RPS15, TUBA4B, TTPAL, MRM1, RABGGTA, ADGRE5, CCP110, FUT4, MED19, ZNF266, PRMT9, RAB12, EXPH5, APRT, NACA, ZNF506,
GGA1, ZNF576, TMEM14B, SP2, RPL10A, NDUFA11, DUSP18, ZNF384, CDC123, RELT, LYST, DENND1C, RNF135, CNST, HNRNPUL2-BSCL2, PRRT3, BAZ2A, EEF1G, TNFSF13, CCDC146, MED25, TMEM60, DIAPH3, WDR55, STK11,
SLC7A7, ZNF776, RPL37, FMO5, ATP2A2, GALNS, GIMAP5, CRCP, ZMAT2, EIF4A2, DCAF7, MFNG, ANGEL2, ZNF446, SMARCAD1, LAGE3, RPS3A, ZBED5, SPTLC2, CEP135, SLAMF7, KIF2C, NAP1L4, ABHD4, PDE4A,
BUD13, GOLGB1, NUBPL, WASHC3, GHDC, ZNF143, POC1B, RABGEF1, SMARCB1, CCDC61, SLC46A3, LYL1, AK9, CENPQ, PKM, SPTY2D1, ZNF430, NFYC, HERC4, CXCR5, KCTD20, TFB2M, CPAP, DEPTOR, MRPS12,
PPP2R5E, NIPA2, PNRC1, RNF168, SLC29A1, ANKRD34A, MTF2, MRPS28, LAMP2, SNHG11, DCTN6, ZNF142, PAFAH2, PPIL6, ATG7, TMUB2, THSD1P1, DZANK1, FBXO7, DENND4B, ANKRD13C, HACE1, MRPL44, SLC17A9, SQOR,
COX6A1, CD82, WDTC1, ECM2, PIP4K2C, PLRG1, POP5, SH3BGRL3, PKD2L2, PSMA4, RAB6A, GABARAPL1, TTC9C, BATF, ATP5MF, MAPK6, BCAS2, POLR3F, DHODH, TARS1, GPER1, TRAPPC12, FAM32A, ZNF428, MRPL1,
MVD, STX8, LMBR1L, MKRN2, PIGL, CCDC117, PSMD8, CTSO, IFITM1, PSMD13, SURF1, ENC1, DDX19B, ZMAT1, SAMD9, CIAO2B, EEF1AKMT2, RNF216P1, RAF1, WDR93, TSC22D4, CALCOCO2, RBM48, SLC2A8, CNNM2,
KRAS, POC1A, HIF1A, CBFA2T3, LSM14B, TCEANC2, PRP4K, DNAJC9, ITPA, NFIA, POGLUT2, ZNF585A, RAB8A, EME1, FANCE, NUDT13, CAPN5, TLR4, RANBP10, SOX4, POFUT3, MRPL34, MOB3C, NEK1, COX19,
WASL, ERCC6, MIR4741, VPS28, IFI30, MRPS10, IFT52, MFN1, ARNT, LSM4, POC1B-GALNT4, TTC13, RPRD1A, ZFP41, RINT1, PDXK, PSMD12, ZC3H13, SRF, GTF2H1, STX18-AS1, SPG21, APPL2, GPR171, MIR4515,
CRLF2, PSMD6, ORC2, CREB3L1, CCDC62, NSUN6, CALCRL, ADNP2, MIS12, OS9, SMPD1, AVL9, EIF6, NUP98, CSTF3, EIF1B, EXOC6B, DDX1, TMEM70, HMGXB4, PAIP2B, PIK3R6, RMI1, NUDT5, POLR3GL,
SAMSN1, ALKBH4, ATP6V0D1, SNORD54, ERO1B, DNAJC25, HMOX1, GALK2, NACC1, RAD51AP2, RNU12, RPGRIP1L, TTC21A, UQCRQ, CIRSR, SMIM11, JUNB, NTHL1, MBD4, NUDCD2, NDUFB6, ZC3H4, COMMD1, ZSCAN30, CD79B,
SPI1, ICAM4, METTL9, LYAR, ZNF235, DDIT4, RAD51D, SLC35A2, POMP, AGPAT4, ZNF44, NFXL1, TOMM5, FEM1B, GYPC, TYW5, SECISBP2L, MRPS27, IL18BP, CD86, SUV39H2, H1-10, NMT2, FBXO5, TMEM222,
CEP19, TROAP, MRPS11, NCOA5, VPS26C, MIR4462, GLT8D1, TAMM41, NHLRC3, RMDN3, UNC50, ATL3, LRGUK, HIBCH, GALT, KHDRBS3, HSD3B7, GCNT2, MRM2, DSTYK, LY9, ANXA4, XPO5, PGGT1B, CLP1,
BIRC3, BTN2A2, RPS11, RPTOR, ACCS, FAN1, DCAF5, UBA2, SCN3A, ZNF565, UBE2D2, SCFD1, G3BP2, ABCA15P, NEURL2, ZNF622, CENPU, CIAO2A, ARMC8, TBCA, CASP4, ASB1, TTC31, NOD1, KDM4C,
CORO1C, VPS36, CFAP36, MKNK1, KIF9, RNF169, IDH3G, MYSM1, KCNC3, SLC68A1, ABCA3, ADGRE3, ELAC2, BSCL2, SLC25A32, GOLGA7, BBX, MYORG, METTL13, PIGC, COMMD4, HACL1, PIGG, ZNF584, RTP4,
RNF146, RALBP1, YPEL3, ST13, NOL6, EPC1, IGHMBP2, FANCB, CEP85, ZNF846, SMARCD2, FBF1, RASGRP1, ALAS1, ZSWIM3, NSMF, EIF4G2, ACOT8, GPN2, SC5D, CLTC, NICN1, ITGA4, SH2D2A, PRDM1,
HNRNPH1, PSMD4, PICALM, TNFSF13B, CARD6, SP110, ZNF267, MAP4, BOLA1, PGAP2, SZT2, LARS2, CASP2, PIGS, VPS72, ZNF708, EIF5B, TRERF1, XPO7, TAPBPL, AMDHD2, JRKL, FNTA, GSTM4, RBM14-RBM4,
NLE1, SUCLG1, DAZAP1, TTC17, SESN1, PPP2R1A, ISY1-RAB43, ARV1, ZNF691, MIR1322, MIR4437, RMND1, FERMT3, MIGA1, IRF2, SFT2D3, IFIT2, SELPLG, C1D, DRC9, ZNF575, TP53RK, CCNDBP1, SCRN3, SNORD45C,
ZSCAN26, LRRC8B, FAM120AOS, EXT2, AURKA, PLAGL2, LRRC25, PELI3, ZMYND12, MGAT2, HELB, PKMYT1, BIN2, CALU, IL2RG, THAP1, ZNF146, WDR90, GLO1, NAA15, DCP1B, MMADHC, POLR2K, NCOA3, NRG2,
DDHD1, RIOK2, NMD3, EHD4, ADAM22, ACTR6, TAF13, SCAND2P, DDA1, RPS24, CLECL1, PCDH9, AFMID, NDUFAF4, ZNF333, ZNF45, IL2RA, PLD1, FOXA3, UBE4A, UBE2C, NFKBIZ, CSPP1, GORASP1, ADGRD1,
CCDC102B, BRD3OS, BABAM1, SWI5, TRPC4AP, TRAPPC2L, SNORD50B, TMEM41B, IKZF2, PPAT, FTO, NRBP1, CRYBB2P1, WDR82, DNAJC13, MIR5047, SERTAD1, FBXO31, ELL3, SMARCA5, ABHD12, RPL22, NDUFS8, SUPT16H, CHP1,
JCHAIN, ANKRD31, FKBPL, DHX57, MDH1, RABGGTB, CEP57, RALGPS1, ZNF100, GTPBP3, DHX37, POMT1, GARS1, CTR9, ZNF24, MIR3926-1, MXI1, SURF4, ZMYM5, NARS1, AMIGO3, NT5E, SLC39A8, ARSK, ATAD2B,
ZNF17, ARHGAP25, ANKRD13C-DT, GON4L, MYLK-AS1, UBALD1, ACAA1, ATP5F1A, ICE2, ZFAND1, PPP2R5A, GGCT, SIDT1, ATP5F1C, MILIP, THAP9, BRPF1, MIIP, ATP5MK, DPP9, RPS15A, SAMD12-AS1, SLC9A8, CCNA2, MUC15,
PUS3, WBP11, ZNF638, FAS, GOLGA4, ARID4B, VPS50, DRC3, PLEKHM3, USP48, PFDN4, GAPDH, AMACR, ZBTB17, PURA, CCT4, M6PR, TOMM70, TULP3, AGPAT1, KLF6, CCNK, PRKAB2, TBXAS1, YTHDF2,
DCUN1D4, ECH1, CRELD1, JMJD8, FYTTD1, SKIC3, PARP4, HMG20A, TNFRSF13B, STK36, TIMCC, MTFR1, EXOSC5, TMEM39A, GHRL, CCDC12, U2SURP, MARK3, USP38, SPCS2, RIF1, VPS41, BPGM, CALR, H4C13,
BET1, STX16-NPEPL1, F2RL3, CYTH2, IFT43, ZNF451, TSHZ2, GATAD1, RAD17, SPATA4, LAMP3, CSTF1, COPZ1, MCM5, ZSCAN2, ARHGDIB, SLCO4C1, HNRNPK, TBCC, RSRC1, PTCD1, NAGLU, C2CD5, VMA22, ZC3H12D,
NTRK2, PSEN1, LGALS1, CCDC121, SGSM3, ZNF763, ZNF624, TIGD7, DOHH, FKBP1A, STAM2, ZNF786, SRGN, XRRA1, KCTD16, CAP1, RCE1, KLHL18, H2AC4, MCEE, LMNB1, CCDC9, GET4, MPHOSPH10, IFI16,
FADS1, RNF181, IRF3, TOMM6, HERC3, MC1R, TATDN3, DYNC2H1, NIBAN3, CLEC6A, DCAF17, OST4, INO80D, ZNF529, ZRANB2, SRGAP1, ENSA, RETSAT, ZFC3H1, TBC1D19, JMJD4, RBBP8, MRPL40, MDP1, YME1L1,
DOP1A, EDC3, RPL24, SSBP1, TUG1, ZNF138, ACOX1, DPH2, TMED1, COQ8B, ZSWIM6, SCARNA2, AXIN2, ARMCX5-GPRASP2, VPS13D, TMEM184C, TBC1D14, UQCRC2, CLEC17A, IFI44L, PTCD2, P4HB, MCPH1, EXOC2, RBL1,
CCL3, KCTD21, ANGPTL6, TRAPPC11, MAP3K8, FNIP1, B4GALT4, TOB2, AURKB, ATR, FDPS, PAFAH1B2, ERCC6L2-AS1, BHLHE22, GNA15, ICAM3, RPP30, MARCHF7, MYO1E, SAT1, PSMG4, MIR4750, UCHL5, ZNF225
